GO term: protein ufmylation
Species: Xenopus tropicalis
Database: Gene Ontology annotations
Description: Covalent attachment of the ubiquitin-like protein UFM1 to another protein.
Identifier: GO:0071569
Parent terms: is a protein modification by small protein conjugation
Child terms with annotated genes: protein polyufmylation (2)
Aspect: biological process
Evidence codes: IBA biological aspect of ancestor; IEA electronic annotation; ISS sequence or structural similarity

Genes annotated directly (4):
- uba5 (ubiquitin like modifier activating enzyme 5): acts upstream of or within, ISS | involved in, IBA
- ufc1 (ubiquitin-fold modifier conjugating enzyme 1): acts upstream of or within, IEA
- ufm1 (ubiquitin-fold modifier 1): acts upstream of or within, IEA; ISS
- ufl1 (UFM1-specific ligase 1): acts upstream of or within, IEA
